Organism: Homo sapiens
Source: Harmonizome dataset GO Molecular Function Annotations 2015
Set type: molecular function

Genes (5):
PNOC, PENK, PDYN, CDC42EP2, ZNF106

Set: opioid peptide activity
Naturally occurring peptide that is an opioid (any non-alkaloid having an opiate-like effect that can be reversed by naloxone or other recognized morphine antagonist). These include Leu- and Met-enkephalin, dynorphin and neoendorphin, alpha, beta, gamma and delta endorphins formed from beta-lipotropin, various pronase-resistant peptides such as beta casamorphin, and other peptides whose opiate-like action seems to be indirect. (Gene Ontology, GO_0001515)
Link: http://amigo.geneontology.org/amigo/term/GO:0001515
